GO term: positive regulation of fatty acid beta-oxidation
Species: Canis lupus familiaris
Database: Gene Ontology annotations
Description: Any process that activates or increases the frequency, rate or extent of fatty acid beta-oxidation.
Identifier: GO:0032000
Synonyms: up regulation of fatty acid beta-oxidation; up-regulation of fatty acid beta-oxidation; upregulation of fatty acid beta-oxidation
Parent terms: is a regulation of fatty acid beta-oxidation; is a positive regulation of fatty acid oxidation; is a positive regulation of lipid catabolic process
Regulates: positively regulates fatty acid beta-oxidation
Aspect: biological process
Evidence codes: IEA electronic annotation

Genes annotated directly: involved in, IEA (7):
IRS2 ABCD1 MTLN TWIST1 IRS1 PLIN5 ABCD2
